Gene list: Balkan endemic nephropathy
Species: Homo sapiens
Database: Enrichr library Rare Diseases GeneRIF Gene Lists
Set type: genes associated with a disease
Resource: https://www.ncbi.nlm.nih.gov/gene/about-generif

Genes (24):
ABCB1, ACE, AMBP, B2M, CDH1, CELA1, CYP1A1, CYP1A2, CYP1B1, CYP2D6, CYP3A4, CYP3A5, GSTA1, GSTM1, GSTP1, GSTT1, HIF1A, HSPG2, IL33, KCNK5, NQO1, TAS2R43, TGFB1, TP53
